Transcription factor: PLSCR1 (phospholipid scramblase 1)
Species: Homo sapiens
Database: ChEA3 tissue library, brain
Content: genes co-expressed with the factor in samples of this tissue

Co-expressed genes (300):
OAS3, RSAD2, IFIH1, EPSTI1, MX1, IFIT3, OAS2, SAMD9, SAMD9L, IFI6, ISG15, OASL, HELZ2, STAT1, DTX3L, OAS1, PARP14, IFIT1, CMPK2, TAP1, GBP1, IFIT2, PARP10, B2M, HLA-C,
BST2, UBA7, IFI44L, IFI44, NLRC5, IFITM1, PARP12, IFNB1, CXCL10, HLA-A, RIGI, TAP2, HERC6, IFI16, USP18, HCG4P11, TRIM80P, HLA-B, HERC5, OR10AC1, APOL3, TRIM25, IFI27, IFI35, RTP4,
ZNFX1, IFITM3, DDX60, LGALS3BP, LAP3, RNF213, C1R, APOL6, EFEMP1, PARP9, ZKSCAN5, SAMHD1, GBP2, CXCL1, PSMB8, ERCC6L, SRGN, CTSZ, HCG4P5, KLHDC7B, CASP1, C1S, WDR1, TXNDC5, ITPR3,
KLF5, PML, CCN2, CCL14, THBS1, CARD16, TNFRSF12A, MYBL2, PLAAT4, CCN1, SPANXA1, SPANXA2, SERPINB5, IFNL2, IGSF23, MSN, PCNA, TGFBR2, DDX60L, HLA-E, VCAM1, WWTR1, TGFA, MYOF, IFNL1,
ZC3HAV1, PRSS23, DHX58, SERPINE1, SOD3, S100A11, ANKRD1, CRIM1, SECTM1, HLA-U, CSF1, RHOC, EMP1, TUBB6, ELF4, UGT1A8, LGALS3, MPZL2, MELTF, LCE1E, ECSCR, CFB, TNFAIP3, LGALS9, CAV1,
TPM4, CAVIN1, FGFRL1, TRIM14, ARPC1B, TRIM22, KRT18P16, BATF2, ECE1, PDCD1LG2, CD274, DDX18P6, EIF2AK2, MYH9, CXCL8, CD63, PLP2, ENG, COL8A1, ITGA3, ANPEP, CPA6, PLXND1, OSMR, PIEZO1,
FLG, ITGA5, RTL3, PXN, GBP3, ACTN1, UNC93B1, ATL3, PFN1, ANXA5, NAMPT, XXBAC-BPG246D15.9, ERAP1, HHEX, IFNL3, BMP6, TGFB1, CD9, NT5E, TIMP1, CDH5, ACTN4, CD109, TMEM123, IFI30,
CLIC4, ERAP2, CD99, CCL23, THBD, ERRFI1, TMEM82, IGFBP7, CLIC1, EHD4, ATAD2, GRN, VCL, TCIRG1, IRF9, PSMB9, GATA2, RP11-53M11.5, NID1, NNMT, IRF7, SPDYE4, EMP3, HLA-DRA, C6orf15,
CD93, ITGB1, SP110, GHC-210E9.2, TNFSF18, FBXO39, ABCD1, PERM1, GJB2, IL1R1, GNG12, CD44, DBIL5P, AC009238.8, TRAM2, PLOD2, RAC2, FAM90A23, CD151, DARS1, KDELR2, S100A16, NIBAN2, DNAJC9, HEG1,
LAMP1, MYDGF, ADAM9, MX2, SDC4, DUT, OR51R1P, HLA-DOB, IL15RA, GNAI2, SQOR, TLN1, TGFB2, RRM2, CAST, CENPU, CLEC14A, PTX3, IL4R, KRT80, LOX, HLA-DPA1, IQGAP1, MCM4, CALR,
HCG4P7, FKBP5, HLA-DRB1, TGM2, PMEPA1, DAG1, SLCO2A1, GDF15, FBLIM1, LIMS1, MYO1C, ADGRE5, GABRQ, MMP13, SH3TC1, ISCA1P4, ANO6, POTED, MYL12A, SP100, GNGT2, TOR4A, PDIA4, SHC1, CD70,
PECAM1, ELK3, TAX1BP3, SLFN5, SZRD1, FUCA2, ANXA1, TRAM1, MCL1, ANGPTL4, TRIM21, ESX1, TAGLN2, TMEM174, SLC4A2, HNRNPA1P7, MOV10, P4HB, CPT1A, MT2A, RP11-670E13.3, FLNA, HCLS1, PXDC1, TDRD7
